Curated Gene Ontology annotations of one organism
Evidence codes: EXP inferred from experiment; IDA direct assay; IPI physical interaction

symbiont entry into host cell (biological process, GO:0046718)
- Q85439 (Outer capsid protein P8): involved in, IPI with UniProtKB:Q10CE4 PMID:17174956

host cell cytoplasm (cellular component, GO:0030430)
- S1 (RNA-directed RNA polymerase P1): located in, EXP PMID:16432031
- Q85439: located in, IDA PMID:17174956; located in, EXP PMID:16432031
- Q85437 (Putative mRNA-capping enzyme P5): located in, EXP PMID:16432031
- Q85438 (Movement protein): located in, EXP PMID:16432031

host cell cytoplasmic vesicle (cellular component, GO:0044161)
- Q85439: located in, IDA PMID:17174956

Organism: Rice dwarf virus (isolate Fujian)
